# Midi_444, allen brain

Organism: Homo sapiens
Source: Human Reference Atlas ASCT+B tables
Organ: allen brain
References: Siletti, Kimberly et al. 2022. "Transcriptomic diversity of cell types across the adult human brain." bioRxiv. https://doi.org/10.1101/2022.10.12.511898; https://doi.org/10.1101/2022.10.12.511898

Gene markers (5):
- SYT2 (synaptotagmin 2)
- PLEKHH2 (pleckstrin homology, MyTH4 and FERM domain containing H2)
- OTX2-AS1 (OTX2 antisense RNA 1)
- LINC02552 (long independently transcribed non-coding RNA 2552)
- SEMA3C (semaphorin 3C)

Located in: brain
